Therapeutic Target Database, successful target

Drugs by highest clinical status
Approved: Palbociclib (modulator); Ribociclib Succinate (modulator); LY2835219 (modulator); Trilaciclib (inhibitor); Apremilast (inhibitor)
Phase 3: LEE011 (modulator)
Phase 2: P-276 (inhibitor); G1T38 (inhibitor); Ro 31-7453 (inhibitor); P276-00 (inhibitor)
Phase 1/2: GLR2007; FCN-437; NUV-422
Phase 1: P1446A-05 (inhibitor); PF-07220060; G1T28-1 (modulator); AG-024322 (inhibitor); PHA-793887 (inhibitor); RGT-419B; FN-1501; RGB-286638 (inhibitor)
Patented: Imidazo pyridine derivative 3 (inhibitor); Palbociclib/ribociclib analog 1 (inhibitor); Pyrrolo[2,3-d]pyrimidine derivative 10 (inhibitor); PMID26161698-Compound-17 (inhibitor); Pyrrolo[2,3-d]pyrimidine derivative 9 (inhibitor); PMID25726713-Compound-49 (inhibitor); PMID25726713-Compound-51 (inhibitor); Indole-based analog 13 (inhibitor); Isoquinoline 1,3-dione derivative 1 (inhibitor); PMID25726713-Compound-48 (inhibitor); PMID25726713-Compound-47 (inhibitor); PMID25726713-Compound-50 (inhibitor); PMID25991433-Compound-A1 (inhibitor); Oxazolyl methylthiothiazole derivative 1 (inhibitor)
Discontinued in Phase 2: BAY 10-00394 (inhibitor)
Discontinued in Phase 1: R547 (inhibitor); ZK 304709 (inhibitor)
Preclinical: INOC-005 (inhibitor)
Terminated: CYC-103 (inhibitor); PD-0183812 (inhibitor)
Investigative: N-(2-(1H-Indol-3-yl)ethyl)biphenyl-4-carboxamide (inhibitor); 1-(1H-Indazol-6-yl)-3-pyridin-2-yl-urea (inhibitor); 1-(7-Hydroxy-naphthalen-1-yl)-3-pyridin-2-yl-urea (inhibitor); 1-Pyridin-2-yl-3-quinolin-5-yl-urea (inhibitor); 1-(9-Oxo-9H-fluoren-4-yl)-3-pyridin-2-yl-urea (inhibitor); Cdk4 inhibitor III (inhibitor); Fascaplysin (inhibitor); Ro-0505124 (inhibitor); NSC-625987 (inhibitor); 10-hydroxy-18-methoxybetaenone (inhibitor); PYRAZOLOPYRIDAZINE 1 (inhibitor); K00024 (inhibitor); PYRAZOLOPYRIDAZINE 2 (inhibitor); PMID18986805C9b (inhibitor); NU-6102 (inhibitor); NU6140 (inhibitor); 3-(indole-3-yl)-4-phenyl-1H-pyrrole-2,5-dione (inhibitor); 3,4-di-(4-methoxyphenyl)-1H-pyrrole-2,5-dione (inhibitor); 3,4-diphenyl-1H-pyrrole-2,5-dione (inhibitor); 3-(4-methoxyphenyl)-4-phenyl-1H-pyrrole-2,5-dione (inhibitor); 4-[(3,5-diamino-1H-pyrazol-4-yl)diazenyl]phenol (inhibitor)

Function: Phosphorylation of RB1 allows dissociation of the transcription factor E2F from the RB/E2F complexes and the subsequent transcription of E2F target genes which are responsible for the progression through the G(1) phase. Hypophosphorylates RB1 in early G(1) phase. Cyclin D-CDK4 complexes are major integrators of various mitogenenic and antimitogenic signals. Also phosphorylates SMAD3 in a cell-cycle-dependent manner and represses its transcriptional activity. Component of the ternary complex, cyclin D/CDK4/CDKN1B, required for nuclear translocation and activity of the cyclin D-CDK4 complex. Ser/Thr-kinase component of cyclin D-CDK4 (DC) complexes that phosphorylate and inhibit members of the retinoblastoma (RB) protein family including RB1 and regulate the cell-cycle during G(1)/S transition.
EC number: EC 2.7.11.22
Class: Kinase
Synonyms: PSK-J3; Cell division protein kinase 4
Gene: CDK4
Target: Cyclin-dependent kinase 4 (CDK4)
